Organism: Candida tropicalis MYA-3404
Source: Gene Ontology annotations
Aspect: biological process
Further genes annotated only to more specific terms: 2765
Evidence codes: IEA electronic annotation

Genes annotated directly: acts upstream of or within, IEA (9):
CTRG_00729, ARX1, CTRG_03718, CTRG_02746, CTRG_02467, CTRG_04966, CTRG_03767, CDC68, CTRG_01106

GO term: cellular process
Any process that is carried out at the cellular level, but not necessarily restricted to a single cell. For example, cell communication occurs among more than one cell, but occurs at the cellular level.
Identifier: GO:0009987
Synonyms: cell physiology; cellular physiological process
Parent terms: is a biological_process
Child terms with annotated genes: septum digestion after cytokinesis (19); cell killing (6); protein folding (48); microtubule-based process (21); cell cycle (78); cell communication (167); cell adhesion (82); establishment or maintenance of cell polarity (31); signal transduction (148); metabolic process (1710); cell death (7); cell growth (12); vesicle-mediated transport (82); cytolysis (4); cell cycle process (62); actin filament-based process (20); phenotypic switching (48); establishment or maintenance of cell type involved in phenotypic switching (1); cellular developmental process (26); cell motility (1); cell division (43); cellular localization (151); maintenance of location in cell (2); cellular response to stimulus (827); transmembrane transport (289); process utilizing autophagic mechanism (17); cell wall organization or biogenesis (193); cellular component organization or biogenesis (441); cell aggregation (182); export from cell (33); nutrient storage (8); cellular detoxification (3)
